Organism: Mus musculus
Source: MSigDB 2026.2.Mm, GO molecular function

Members (6):
- Cmpk1 (cytidine/uridine monophosphate kinase 1)
- Ak8 (adenylate kinase 8)
- Ak4 (adenylate kinase 4)
- Cmpk2 (cytidine/uridine monophosphate kinase 2)
- Ak7 (adenylate kinase 7)
- Ak9 (adenylate kinase 9)

Set: GOMF_CMP_KINASE_ACTIVITY
CMP kinase activity
Exact source: GO:0036430
